Organism: Homo sapiens
Source: GTRD 20.06
Method: at least one ChIP-seq meta-cluster of the factor in the promoter, -1000 to +100 bp from the transcription start site

Bound genes (986):
IMPDH1, GPR162, ARRDC3, MTRFR, GTF2B, SNX15, TRMO, AJUBA, TMEM116, TPT1, ARRB2, FGD4, ETFDH, POLG, ACTL6A, TXNL1, RBM28, MFN2, ZMYM3, ANO6, PARP1, ENSG00000256825, METAP2, PROSER3, MIR548AL,
SLX9, ZNF503-AS2, DPYSL2, LONP1, LINC02029, XTBD1, INTS14, GEMIN5, RPL37, ITGA7, UBE2Q1, GINS4, TXNRD1, STARD13, CFAP92, TENT5C-DT, TSC22D4, RTN1, ENSG00000264538, SYNPO2, MRPL4, WHR1, ERI1, NCOA3, DYNC2I2,
ENSG00000257433, MVK, AL033528.2, TMA16, CHCT1, NTMT1, STKLD1, SAYSD1, ZNF501, CDCA8, MCF2L, COX20, CTSH, CSE1L-DT, SEMA6A, EMC3, BOLA1, ENPP4, ENSG00000280129, CFLAR, SRSF5, DCAF12, CNOT2, IL13RA1, WDR25,
MED26, FNTB, DVL2, PPP2R3A, RPS14, MOB4, TMEM248, ARPC1A, NRAS, EIF2B3, OTULIN, CCAR2, REV3L, CDK9, MAPKAP1, ENSG00000272195, PSD3, PLCXD1, ILF3, MIRLET7I, NPRL2, POLR3F, MED23, KHDC1, NUF2,
CHGB, MMP16, ILDR1, MPPED2, MAP9, SCAT1, DLL1, AURKAIP1, ENSG00000245958, ATP6V0D1, LOH12CR2, PRKAR1A, MRPS35, ZFP69B, PDE8A, RBBP6, CRYZL1, AC011445.2, ENSG00000279605, ADSS2, UNC13B, ENSG00000170919, PRANCR, CREBL2, LINC01011,
ZC3H11A, TXNIP, ATXN2L, AC142472.1, AFDN, PPP4C, AC103952.1, TTLL1, PTPRH, ENSG00000267140, LINC01558, PDAP1, GABPB2, CEP120, CHMP7, ABHD13, IFT81, CAPNS1, CABLES2, DPY19L3-DT, NFIA, KPNA2, MED14, ZDHHC13, BMPR1B,
TEFM, AF106564.1, Z82244.2, GAB1, MEGF8, PTTG1IP, SRGAP3, CTU1, ZSCAN21, PEAK1, RN7SL823P, PHF12, DYNLT2B, FRA10AC1, ZNF239, ENSG00000249819, ENSG00000278013, ENSG00000254635, YTHDC2, LOC124904522, CDC37, CEP43, KMT2D, PTPN4, GDAP1,
BMPR1A, ISYNA1, KDM1A, PRELID3BP2, PURA, CCT5, SMARCAD1-DT, LOC124900339, UBAP2L, AL356488.2, NFKBIA, USP3-AS1, TNFRSF10A, Metazoa_SRP, BAX, ENSG00000240790, ST13, SYNCRIP, CLEC2D, KCTD15, TSNAX-DISC1, RAB4A-AS1, BORCS5, ABCB10, RAPGEF2,
CDCA4, ENSG00000184220, DZANK1, ENSG00000260729, ENSG00000217041, GNB2, NAPRT, JADE1, ENSG00000228144, ENSG00000238287, ENSG00000158747, SACM1L, RCOR1, ARPP19, UBQLN2, CEBPG, EIF3D, PLEKHM1, TTC19, RN7SL521P, TARBP2, ZNF891, CHD9, ENSG00000177822, TSNAX,
AC079447.1, PCBP2, SIRT1, CCSAP, AL592431.1, LACTB2-AS1, FEM1C, CHMP3, HSD17B6, FBXO24, RAB2B, LTAP1, ZNF10, SUMO2, ENSG00000244513, SCAPER, LOC127814295, SELENOM, SMG8, EFCAB7, C1orf74, ZNF892, NQO2, PRKCZ-DT, PAFAH2,
FBXW8, NOVA1, ZBED6, ATPSCKMT, PCID2, CDK8, RFTN1, BAHCC1, HEXIM1, PCLO, MARCHF6-DT, TDP2, AL158151.3, ENSG00000214826, ZNF862, RPS6, TMEM179B, ATG7, C2orf15, CPNE8, GPR6, ECI1, ILF3-DT, MDM4, DCAF13,
MEX3C, ENSG00000258311, PDGFA, ENSG00000258325, RNF24, CASZ1, CHMP1B, SNHG17, ZNF768, ANKRD63, RCBTB1, SNHG11, SDHAF4, EXO5, GPSM2, TTC23L-AS1, TMEM167B-DT, RAD18, JPX, SYDE2, ZIK1, HDAC5, ZNF420, TFIP11, ENSG00000258457,
Z94721.1, TSPAN5, FHIP1A, KLHL20, PET117, VPS35L, CCNC, GTPBP3, CNIH4, ATAD3A, RGS5, MIR3646, LMCD1, QRFPR, MBTPS2, AC108142.1, KCNK1, NOL10, IRF9, PHF6, MTFR1, CCDC157, ACAA2, ENSG00000272104, ZNF740,
TOB2, TASOR2, FOXJ3, EP300, RNASEH2A, PKM, SMG9, ENSG00000260641, MCRIP2, TMBIM4, ATP2A3, ANGEL1, PTPRG, CFAP410, MRPL46, SYCE2, ENSG00000279840, P3H2-AS1, PRKCZ, JAGN1, RASD1, ADAP2, KLHL18, MEAK7, MEF2D,
C4orf46, LOC124900193, MAP2K5, CNNM2, MEF2C-AS2, NCAM1, COL4A6, SND1, TOX4, SCARNA2, ERBB3, AC026191.1, ARID4B, ARHGEF12, CHRAC1, MAP3K6, AP3S2, RNASEH2C, B3GALT4, SP7, XRN2, H3-3B, DEDD2, AQP11, SCARNA17,
APC, SMG7, SPAG4, XPO7, DFFA, MGA, ENSG00000275198, THOC6, CFAP52, ZKSCAN3, AC034102.3, EIF1AD, HCG25, RASAL2-AS1, DNAJC14, RSU1, CHRD, MLXIP, CAMK2D, CERT1, FKBP4, ENSG00000259943, P4HA1, ENSG00000141979, TP53BP2,
POLG-DT, SLC25A1, STUB1-DT, COX6B1, NTAN1, CYTH1, RBPJ, RAB30-DT, RPS3A, CDC42SE1, CNR1, AL162231.2, ENSG00000267858, TCTN1, ATP6V0D1-DT, PGM2L1, COPS7A, THOC1, PLEKHG2, TMEM106C, ENSG00000279140, UBE2M, COQ10A, SSTR5, CYSTM1,
PNMA2, LAMP1, ENSG00000111850, ZNF879, CLSTN1, NCAM1-AS2, USP32, PPM1D, HNRNPLL, WIPI2, DLC1, MBD4, ENSG00000249112, COL4A5, COX10, GZF1, PFKFB3-AS1, HCFC1R1, EXOC1, ENSG00000249599, PEX3, METAP1, CSE1L, XKR6, LINC01132,
ATXN10, AC010761.6, ITFG2-AS1, C18orf54, LRP6, NCBP2AS2, SH2D5, FOXO3, GABARAPL1, PCDH1, CHPF2, RNU7-27P, GART, XPO6, CDK18, UCHL5, AC051619.7, TFIP11-DT, PIPOX, RPL27, PROX1-AS1, CNOT6, JUNB, DIPK1A, DENR,
RPS27L, ENSG00000256377, STK26, LRRC8C, MPHOSPH9, ENSG00000274430, SENP2, XPNPEP3, PRIM1, MXRA7, CASC9, TECPR2, EPCIP, SF3A2, MRPL39, CCDC6, JMJD4, ZNF75A, P3H2, RTN3, SNORD101, RBFOX3, NR2F1, ETS2, PGGT1B,
AC023509.3, AHDC1, RERE, USP44, REPS1, KLHDC9, ZNF212, ATAD2, ENSG00000263293, ATP1B1, NEIL1, CTBP2, CACNB3, SC5D, FOXJ1, TMEM14C, ENSG00000267001, AC145285.3, LINC01465, MYB, SNAPC2, ENSG00000250662, CUL4A, WDR11-DT, LINC01359,
TMEM187, MOXD1, GNAL, SCAF11, WAC, AIRIM, MYBBP1A, MRPS11, KLHL17, NADK2, VGLL4, PBX3, ZNF790-AS1, RPS29, PLEKHA8P1, TPR, NKX2-1, SEPHS1, RPL7, TRDMT1, ATP2B1, MED4, TSPAN9, ETV2, RAB18,
ZNF384, KAT14, SRCAP, ENSG00000259066, TTC23L, BRPF1, AL035701.1, GCAT, ZBTB45, THAP8, DXO, NUP42, ITM2C, FBXL4, EOGT, LNPK, ENSG00000236514, PGAP1, ANKRD54, AP001062.2, CHST15, RAB34, ZNF571, DMKN, ATXN3,
HINT3, NCBP2, PFKFB3, PMPCB, POLK, SUZ12, GGPS1, KMT2A, SMG7-AS1, SLC24A1, ENSG00000206120, WBP4, CECR2, C1GALT1C1, CAAP1, CITED2, AC106791.2, ENSG00000252139, PROX1, GOLGA1, LOC729732, KMT2B, ARFIP2, RIMKLB, TENM3,
ENSG00000188002, PIP4P1, FBN2, GLI3, CSAD, AGGF1, TMEM198B, FHOD3, SUPT16H, RCOR3, BANF1, CYB561D2, PLD3, ZMPSTE24, HEXA-AS1, PDXK, NUDT8, PSAP, KANSL2, SPOP, ENSG00000279613, ZSWIM7, ENSG00000224647, PTRH2, KCNC3,
ITFG2, EDN1, ZNF652-AS1, FBXL14, ENSG00000260000, FHIP1A-DT, AGO3, MIR4665, ENSG00000272645, WDR45B, LINC02569, C19orf47, ATF3, LPAR3, SEMA6D, SLC39A3, ABI2, SHC4, CPT2, MTIF3, DCPH1, ZNF16, LGMN, TOP3B, HCFC1,
FNDC3B, OXSR1, ENSG00000227110, HSPA1B, CABIN1, COPS5, MIA3, ANP32E, ZNF652, TIMM10B, SRCIN1, YWHAE, PHF7, AGO1, COX10-DT, RNF157-AS1, KIFAP3, THUMPD3, GBA1, ANKRD10, GOLGA4, DUSP6, AL442128.2, LINC01535, RBM8A,
SLC44A1, ISLR2, CHST11, ACOT13, PKN2-AS1, TLE1, LINC03146, RPS17, KCNK5, WDR11, FBXO31, NEURL4, HTR5A, ENSG00000272980, CSPP1, ULBP1, WDR47, SLC25A32, C2orf42, CRIM1-DT, HAGLR, CDIP1, COX16, RNPS1, NFYC,
OTULIN-DT, SNRPD3, RANBP9, CBX4, IFT122, ENSG00000276784, ENSG00000280023, ENSG00000270775, NEFM, BBX, NUDT9, ZNF425, RBM14, ARHGEF39, RNF220, ZFP30, TLCD1, G6PC3, RDH10, SLC35F3, AL162311.3, FAM120B, HSF2BP, VPS50, RAB4A,
DCTN2, CCDC88C, IRX3, LIG4, LINC01547, KTI12, SP3, SAMD4B, PGBD5, CCDC77, ENSG00000267322, GLDC, AP001160.3, ENDOU, LARP1, STARD6, GTF2IP12, DPY19L3, SYS1, NUP214, TFAP2A, GALNT11, ITGB3BP, DMRT3, ENSG00000267750,
GPC6, MKRN1, ASCC3, DPP9, CYP20A1, HEXA, PPFIA3, ENSG00000280778, RO60, CPEB1, CRIM1, FAM218A, HIBADH, NOVA1-DT, HNRNPM, LYSET, TOMM20, ITSN1, CFL1, LAS1L, MIR615, TMEM41A, GINS3, ZBTB2, TMEM52,
PHF8, UBB, PRPS2, POU2F1, SYS1-DBNDD2, UQCC4, PAX6, STOX2, RMND1, PLXNA4, PCDHGB5, VTA1, RN7SL1, ENSG00000232554, CATSPERD, LOC730098, TM4SF19-AS1, POLR3B, HMG20A, TM9SF1, KIF9, TGFBR3, BLOC1S1, TMEM222, LINC00620,
INO80C, OTUD7B, KRAS, MRPL45, SNAP47, SLC6A9, RPS12, ELAC2, RBM14-RBM4, ENSG00000255568, ZNF248, PPCDC, TTC4, EMC2, SAC3D1, SMARCAD1, ENSG00000275645, RASAL2, AC098934.4, PLEKHJ1, BRF1, ARRDC3-AS1, C1orf53, HOXD1, RN7SL832P,
USE1, GUCD1, SEPTIN9, WARS1, PPP1R18, ENSG00000196605, SQSTM1, FAM133B, WDR62, ARHGAP10, SPRYD7, AC068418.1, TAF11, AL513320.1, RRP1B, AKIRIN2, PRRC2A, DRG2, TIGD7, PIP4K2A, ZNF451, MTHFD2L, MGME1, ODR4, ZNF827,
ENPP3, TNFRSF10B, STUB1, REEP5, MAHAC, H3-3A, PLEKHH1, MTOR, LINC01003, ENSG00000228288, TRAF3IP2-AS1, NMRAL2P, STX8, ETFA, CD320, LONRF1, KGD4, CDK4, ENSG00000257800, ZNF540, ALG13, ENSG00000280194, ENSG00000254929, GSR, MRPS23,
ENSG00000253553, PPP4R3A, HECTD4, SAP18, ENSG00000272741, TSGA10, AC048341.2, TCAM1P, SLC36A1, CLTA, MEF2A, CTNNB1, ENSG00000180385, CLPP, DLK2, SF3A1, IMPA2, ZNF260, RPS26, LMTK2, SSTR5-AS1, KDM4B, TYW2, AP001267.2, RANGRF,
CDC14A, RAB30, KLHL9, KCTD5, ENSG00000164616, ELF1, ADAT2, ZNF398, CCDC97, TGIF1, HSPB6, SNORA14B, LIX1L-AS1, ENSG00000263884, AL139099.4, ADRM1, SNX5, BTAF1, CCNI, PPP2R5C, EFCAB13, UST, PFDN2, EGR1, ENSG00000230530,
PLXNA2, BAP1, ENSG00000229582, NFYB, PHF20, EIF2D, FAM117B, MMAB, ENDOG, AL663074.1, ENSG00000272562, ENSG00000279901, IER3, FBXO27, SLC39A11, BUD31, WARS2-AS1, HOOK2, CCAR1, BRWD1, EIF5A2, LRCH4, ENSG00000260778, SEPTIN7P13, MAP1LC3B,
SMIM2-AS1, MRPS31P5, C14orf93, ANO8, TRIT1, ENSG00000144455, LOC107984643, BRMS1L, MARCHF6, EXOC6B, METTL26, ZNF526, DLD, GNGT1, TFB1M, ZNF503, PCDHGB1, CEP135, NIT1, FANCG, TMEM167B, TSNAX-DT, PDE4C, TRAM1, RNU4-71P,
LINC03143, ENSG00000256030, DNAJC6, B4GALT1-AS1, ENSG00000259132, GALNTL5, PTPRA, RPS4X, CLTCL1, BX284668.6, EGLN2

Factor: ZNF610 (zinc finger protein 610)
